Organism: Homo sapiens
Source: Enrichr library PFOCR Pathways 2023
Set type: genes read from a pathway figure of a published paper
Resource: https://pfocr.wikipathways.org/

Genes (9):
- MTR (5-methyltetrahydrofolate-homocysteine methyltransferase)
- BHMT (betaine--homocysteine S-methyltransferase)
- PCX
- GAMT (guanidinoacetate N-methyltransferase)
- GAA (alpha glucosidase)
- PC (pyruvate carboxylase)
- AS3MT (arsenite methyltransferase)
- PEMT (phosphatidylethanolamine N-methyltransferase)
- MTHFR (methylenetetrahydrofolate reductase)

Gene list: PMC7004311 F1
Study: PMC7004311
